Organism: Caenorhabditis elegans
Source: WormEnrichr library Coexpression Predicted GO Biological Process 2018
Set type: genes predicted for the term from their co-expression with genes already linked to it

Genes (200):
abch-1, abcx-1, acr-10, acr-11, acr-14, acr-7, aexr-2, aptf-1, aqp-4, arl-3, ast-1, atf-2, B0198.3, B0205.4, bbs-1, bbs-2, bbs-8, bre-1, bro-1, bus-17, bus-18, bus-2, bus-22, bus-8, C26C6.9,
C30A5.10, C47F8.5, C55A6.7, C56G2.4, calf-1, cav-2, cdf-2, cdh-3, ceh-22, ceh-28, ceh-31, ceh-34, ceh-6, ces-1, cfap-20, che-13, che-2, cka-2, clhm-1, cogc-6, col-105, col-76, cope-1, cup-4, D1005.2,
daf-10, daf-19, dct-14, dhhc-11, dhs-21, dma-1, dpy-2, dsc-1, dyf-1, dyf-18, dyf-6, E03H4.3, egl-38, egl-46, ehn-3, erd-2.1, ergi-2, ets-5, exc-7, F11A10.6, F14B4.1, F14B6.4, F26E4.3, F41E7.2, F48F7.3,
F49E12.10, F57B9.1, F59F5.3, fax-1, galt-1, glct-3, glr-8, gpa-9, hch-1, his-41, hlh-13, hlh-15, hlh-6, hyl-1, ift-20, ift-74, ifta-2, ikb-1, inpp-1, jbts-14, jkk-1, K02G10.5, K07C11.10, kap-1, let-4,
lgc-20, lgc-23, lgc-25, lgc-27, lgc-28, lgc-34, lgc-44, lim-4, lim-7, lin-11, lin-31, lin-44, lpr-1, lpr-4, lpr-6, mab-21, mig-1, mig-17, mks-2, mks-3, mksr-1, mksr-2, mls-1, mps-2, mul-1,
nab-1, nas-6, ncap-1, nhr-23, nhx-1, nhx-9, nipi-4, nmgp-1, nphp-1, nstp-10, nsy-4, ntp-1, nxt-1, osm-12, osm-5, osm-6, peb-1, pfut-1, pha-2, phy-4, plpp-1.2, pst-1, pst-2, qdpr-1, R05G6.5,
R07B7.9, rabr-1, ric-19, rrc-1, sfrp-1, sgn-1, snf-1, spon-1, srh-127, srh-219, srh-244, srh-25, strm-1, sup-9, sym-2, T06A4.1, T06C12.12, T09E11.10, T09F5.1, T15D6.5, tap-1, tba-6, tbx-2, tmem-218, tmem-231,
ttr-52, ttx-1, twf-2, twk-35, unc-115, unc-14, unc-3, unc-30, unc-38, unc-42, unc-69, unc-86, unc-98, vab-3, vps-25, W02B12.1, W03F9.4, W09D10.5, wrt-1, xbx-1, Y105E8B.9, Y38C1AB.1, Y71F9AR.2, zipt-16, ZK792.7

Set: protein glycosylation (GO:0006486)
